# Naive B Cell, spleen

Organism: Homo sapiens
Source: Human Reference Atlas ASCT+B tables
Organ: spleen
References: https://doi.org/10.1111/imm.12469; https://doi.org/10.1007/s00418-013-1172-z; https://doi.org/10.1186/s13059-019-1906-x

Gene markers (8):
- CD19+
- CD79a+
- FCER2+
- IGHD+
- IL4R+
- MS4A1+
- TCL1A+
- YBX3+

Protein markers (3):
CD20+, IgD++, IgM+

Located in: Penicillar Arteriole; Sheathed capillary of spleen; Primary Follicle; Superficial Mantle Zone
